Organism: Mus musculus
Source: MSigDB 2026.2.Mm, Mammalian Phenotype Ontology

Members (55):
- Adamts6 (ADAM metallopeptidase with thrombospondin type 1 motif 6)
- Adm (adrenomedullin)
- Arf6 (ARF GTPase 6)
- Bmp10 (bone morphogenetic protein 10)
- Calcrl (calcitonin receptor-like)
- Chrd (chordin)
- Cited2 (Cbp/p300-interacting transactivator, with Glu/Asp-rich carboxy-terminal domain, 2)
- Cop1 (COP1, E3 ubiquitin ligase)
- Cplane1 (ciliogenesis and planar polarity effector 1)
- Crk (Crk proto-oncogene, adaptor protein)
- Csnk2a1 (casein kinase 2, alpha 1 polypeptide)
- Cxcr4 (C-X-C motif chemokine receptor 4)
- Dock1 (dedicator of cytokinesis 1)
- Dph1 (diphthamide biosynthesis 1)
- Ece1 (endothelin converting enzyme 1)
- Fes (Fes proto-oncogene, tyrosine kinase)
- Flt4 (FMS-like tyrosine kinase 4)
- Foxc1 (forkhead box C1)
- Foxm1 (forkhead box M1)
- Foxp1 (forkhead box P1)
- Gata4 (GATA binding protein 4)
- Gnas (GNAS complex locus)
- Hlx (H2.0-like homeobox)
- Ift140 (intraflagellar transport 140)
- Igf1r (insulin-like growth factor I receptor)
- Lhx2 (LIM homeobox protein 2)
- Lztr1 (leucine-zipper-like transcriptional regulator, 1)
- Nat8f5 (N-acetyltransferase 8 (GCN5-related) family member 5)
- Nf1 (neurofibromin 1)
- Npr1 (natriuretic peptide receptor 1)
- Osr1 (odd-skipped related transcription factor 1)
- Pcnt (pericentrin (kendrin))
- Pdgfra (platelet derived growth factor receptor, alpha polypeptide)
- Pdgfrb (platelet derived growth factor receptor, beta polypeptide)
- Pkd1 (polycystin 1, transient receptor potential channel interacting)
- Pkd2 (polycystin 2, transient receptor potential cation channel)
- Podxl (podocalyxin-like)
- Ptpn11 (protein tyrosine phosphatase, non-receptor type 11)
- Rictor (RPTOR independent companion of MTOR, complex 2)
- Rit1 (Ras-like without CAAX 1)
- Sox4 (SRY (sex determining region Y)-box 4)
- Styxl2 (serine/threonine/tyrosine interacting like 2)
- Syk (spleen tyrosine kinase)
- Sympk (symplekin)
- Tab1 (TGF-beta activated kinase 1/MAP3K7 binding protein 1)
- Tbx1 (T-box 1)
- Tbx2 (T-box 2)
- Tbx5 (T-box 5)
- Tcf7l1 (transcription factor 7 like 1 (T cell specific, HMG box))
- Tfrc (transferrin receptor)
- Tpm1 (tropomyosin 1, alpha)
- Tsc1 (TSC complex subunit 1)
- Vegfc (vascular endothelial growth factor C)
- Zeb1 (zinc finger E-box binding homeobox 1)
- Zfpm2 (zinc finger protein, multitype 2)

Set: MP_HYDROPS_FETALIS
an abnormal accumulation of serous fluid in fetal tissues
Exact source: MP:0002192
